Organism: Homo sapiens
Source: Harmonizome dataset GO Biological Process Annotations 2023
Set type: biological process
Association: gene-biological process associations from curated gene annotations
Measurement: association by literature curation

Genes (126):
SFRP1, DDX3X, OSGIN2, BCL6, PPP2R1A, SMAD4, SCGB3A1, WT1, RNF6, SIRT1, SESN2, ENPP1, DNAJB2, MYL2, DCBLD2, ST7L, TCHP, AGTR2, BRCA1, INHBA, IP6K2, CCN3, FGF13, CRLF3, ACVRL1,
CDKN2D, HYAL2, PPT1, BMPR2, ACVR1B, SH3BP4, HSPA1B, BMP10, HNF4A, GDF2, ENO1, PSRC1, SMAD3, JADE1, NDUFA13, RACK1, ULK2, DIP2B, SFRP2, SPHK2, HSPA1A, GJA1, EI24, TGFB2, SLIT1,
DCC, ULK1, MAP2, RBBP7, SLIT2, BST2, PPP2CA, MAG, DACT3, RB1, CDKN2C, CYP27B1, STK11, OSTN, CCDC85B, ING1, HYAL1, CDKN1B, ST20, CCAR2, SERTAD3, SEMA3G, NAIF1, SOX17, KIAA0319,
NPR1, GNG4, FHL1, MT3, DCSTAMP, FRZB, GSK3A, NME6, PML, ESR2, TSPYL2, MINAR1, TRIM46, RTN4R, FBP1, VGLL4, CAPRIN2, NRG1, WFDC1, MSX1, NDRG3, WNT11, PPP1R9B, OSGIN1, PTPRJ,
FLCN, SIPA1, PRDM11, PTPRS, CGRRF1, NPPB, CDKN2AIP, TGFB1, CDA, NDUFS3, CDKN2A, SMARCA4, TP53, MUL1, BTG1, RTN4, SMARCA2, RERG, PHB1, TP53TG5, CDKN1A, SERTAD2, CDKL3, ADAM15, DCUN1D3,
CDHR2

Gene list: negative regulation of cell growth
Any process that stops, prevents, or reduces the frequency, rate, extent or direction of cell growth. (Gene Ontology, GO_0030308)
Link: http://amigo.geneontology.org/amigo/term/GO_0030308
